Organism: Gallus gallus
Source: Gene Ontology annotations
Aspect: molecular function
Evidence codes: IEA electronic annotation

Genes annotated directly: enables, IEA (6):
FUT4, FUT10, FUT6, FUT9, FUT7, FUT11

Further genes annotated to more specific terms (3):
FUT8 POFUT1 POFUT2

GO term: fucosyltransferase activity
Catalysis of the transfer of a fucosyl group to an acceptor molecule, typically another carbohydrate or a lipid.
Identifier: GO:0008417
Parent terms: is a hexosyltransferase activity
Child terms with annotated genes: 3-galactosyl-N-acetylglucosaminide 4-alpha-L-fucosyltransferase activity (1); alpha-(1->3)-fucosyltransferase activity (6); alpha-(1->6)-fucosyltransferase activity (1); peptide-O-fucosyltransferase activity (4)
